ZNF485 (zinc finger protein 485)
Homo sapiens, ChEA3 tissue library, fibroblast

Content: genes co-expressed with the factor in samples of this tissue

Co-expressed genes (300):
RP11-143H17.1, FTHL18P, KRT19P3, RP11-290P14.2, TULP1, NOXRED1, PHB1P14, DNAJA1P6, ATP5PD, KIR2DL1, TMEM107, YTHDF1P1, H2AC12, BRIX1, RAB37, OSBPL10, H4C1, ZNF572, RP11-592H6.3, ODAD1, TTI2, MRPL42, MARCKSL1P2, RPL23AP35, H2BC3,
MTND4LP9, AKIP1, CD6, LGR6, GPR137C, MYO16, ISCA1, CCDC24, ACTL6A, AC092106.1, EFCAB12, NDUFB1, SAMD13, ZNF781, H4C2, RP11-573M3.3, H2AC7, H4C13, BLTP3A, TAF1D, FSD2, OR51E2, ARGFXP1, RPS13, NDUFS7,
RP11-10L12.2, CSKMT, CDC5L, HS3ST2, RP11-107F6.4, ST8SIA1, TUBD1, TRIAP1, NOX5, ZNF277, NOP16, NUGGC, NPHP1, ENPP7P8, AC008592.3, BOLA2B, C20orf144, FP325331.1, H4C15, RP11-724O16.1, GTF2IRD2, H2AC4, CYCSP26, OR7E91P, H2AC21,
CCL16, H2BC7, AC098614.2, PRMT7, ANKRD30B, PAK1IP1, U91328.2, BNIP3P16, NCKAP1L, SLC24A4, SEC22A, CH17-39B16.5, GPR4, SHF, RPP40, GNL3, H4C8, RTCA, RP11-512N21.1, RLIG1, RPL7AP31, OAZ3, ALOX12P1, H4C16, H2AC15,
AZU1, AQP10, PTCH2, PSMA6, H4C9, TSPAN10, SLC28A2, ZNF17, RSL24D1P2, H4C11, RP11-343C2.7, DDX25, SLC1A6, ZNF3, VENTX, NDUFB5P1, ARGFX, ZFR2, HSPE1, DNAL1, ZGLP1, SMG1P5, L3HYPDH, KRTAP10-8, OR8Q1P,
H4C5, H2AC8, FGFR1OP2P1, GLRX5, EIF4A2, RPS27P20, CEP70, KIAA0586, LASP1NB, H2BC11, ZNF226, VTI1A, UQCRBP3, MICA, CXXC1P1, SKOR2, SGO1, E2F3P2, TIMM17A, MFSD8, TMEM120B, CDY3P, VMA21, H3C13, KY,
IL31RA, KIR2DL2, CHAF1B, RP13-228J13.8, DASS-23B5.1, H2BC17, SLC16A10, NIFK, RP11-298C3.2, RP11-345J4.3, EIF3M, CAVIN4, SUB1, FUT3, DCAF13, ZNF638, RPL23AP46, CEP43, PSMA4, AC011515.2, H2BC2P, POPDC3, HAUS1, DCX, DBP,
COA6, SNRPG, YEATS2, RPS10P3, RP11-712C19.1, SYT13, SIAE, GSTO2, UTP11, SSBP1, GPN3, PPIE, RAD51AP1P1, PPP4R3B, EPHA6, LNX2, ACSF2, RABGGTB, HOXA10-HOXA9, KLHL2, MED21, NUDCD1, PCDHGB8P, H4C6, SPAG7,
CTD-2583A14.10, RP11-1275J23.3, CTB-79E8.3, ADGRD2, MAPK6P2, AK6, FOLH1, GLMN, RP11-93M12.1, MRPS17P1, SULT1C2, ABCE1, DHRS11, SEH1L, ZNF90P3, ZNF623, POLR1B, AC002310.10, RBMY2EP, C10orf53, BCL10, RPL22L1, H2BC10, CD300E, WDR31,
OR51F2, IGKV1D-43, HNRNPA1P11, RP11-498M14.1, PSMD14, HES7, ATG16L2, AC002314.4, LIMS4, MTCO1P35, RAP2CP1, OR52E1, CROCC2, ATP13A4, RP4-560B9.5, RP11-1H8.6, RP1-37N7.5, OR2L6P, ARL2BPP3, IGLV4-69, INS, ZSCAN5A, OR11H6, GCG, H2BC15,
RPL21, METTL5, TAF9, TOR3A, FASTKD4, IMPDH1P4, ZNF473, USE1, XPO6P1, ADAMTS20, CTLA4, AMT, ACOXL, SCAND3, OR2A4, GKN2, ENPP7P12, PRDX3, MRPL39, ASF1A, SNHG32, H3C11, DEF8, NME7, AC009263.2,
RS1, ATP5F1AP7, VRK2, BCCIP, C11orf98, POMZP3, RP11-58K22.2, SEC61G, KRTCAP2, SPATA31D1, MAGIX, RP11-466G12.2, ADGRF1, H2BC12L, SCLY, UMPS, PGK2, H4C4, EFCAB3, PAH, OR10H2, NOP56, EEF1B2P6, RARS1, TMEM126A
